Organism: Schizosaccharomyces pombe
Source: Gene Ontology annotations
Aspect: molecular function
Evidence codes: IEA electronic annotation

Genes annotated directly: enables, IEA (5):
myo1 myo2 myo51 myo52 myp2

Further genes annotated to more specific terms (14):
- cut7
- dhc1
- dnm1 (dynamin-related GTPase Dnm1)
- fzo1 (dynamin-like GTPase fzo1)
- klp2
- klp3 (kinesin-like protein Klp3)
- klp5
- klp6
- klp8 (kinesin-like protein Klp8)
- klp9
- msp1 (dynamin family GTPase Msp1)
- pkl1
- tea2
- vps1 (dynamin family protein Vps1)

GO term: cytoskeletal motor activity
Generation of force resulting in movement, for example along a microfilament or microtubule, or in torque resulting in membrane scission or rotation of a flagellum. The energy required is obtained either from the hydrolysis of a nucleoside triphosphate or by an electrochemical proton gradient (proton-motive force).
Identifier: GO:0003774
Parent terms: is a molecular_function
Child terms with annotated genes: microfilament motor activity (5); microtubule motor activity (10); GTPase motor activity (4)
